Organism: Homo sapiens
Source: Human Phenotype Ontology gene annotations

Genes with this phenotype in their diseases (35):
- IFT140 (intraflagellar transport 140): short-rib thoracic dysplasia 9 with or without polydactyly (OMIM:266920, 2/2)
- PWAR1 (Prader Willi/Angelman region RNA 1): Prader-Willi syndrome (OMIM:176270, occasional)
- PWRN1 (Prader-Willi region non-protein coding RNA 1): Prader-Willi syndrome (OMIM:176270, occasional)
- UBR1 (ubiquitin protein ligase E3 component n-recognin 1): Johanson-Blizzard syndrome (OMIM:243800)
- PPP2R3C (protein phosphatase 2 regulatory subunit B''gamma): gonadal dysgenesis, dysmorphic facies, retinal dystrophy, and myopathy (OMIM:618419, 4/4)
- SNHG14 (small nucleolar RNA host gene 14): Prader-Willi syndrome (OMIM:176270, occasional)
- BRD4 (bromodomain containing 4): Cornelia de Lange syndrome 6 (OMIM:620568, 4/4)
- HDAC4 (histone deacetylase 4): neurodevelopmental disorder with central hypotonia and dysmorphic facies (OMIM:619797, 3/6)
- MED13L (mediator complex subunit 13L): Developmental delay-facial dysmorphism syndrome due to MED13L deficiency (ORPHA:369891, occasional)
- FOXP1 (forkhead box P1): FOXP1 Syndrome (ORPHA:391372, frequent)
- SNORD116-1 (small nucleolar RNA, C/D box 116-1): Prader-Willi syndrome (OMIM:176270, occasional)
- CREBBP (CREB binding lysine acetyltransferase): Rubinstein-Taybi syndrome due to CREBBP mutations (OMIM:180849)
- TCF4 (transcription factor 4): Pitt-Hopkins syndrome (OMIM:610954, 1/6)
- YY1 (YY1 transcription factor): Gabriele-de Vries syndrome (ORPHA:506358, occasional); Gabriele de Vries syndrome (OMIM:617557, 1/7)
- MED12 (mediator complex subunit 12): FG syndrome type 1 (ORPHA:93932, frequent); FG syndrome 1 (OMIM:305450, 3/3)
- EP300 (EP300 lysine acetyltransferase): Rubinstein-Taybi syndrome due to CREBBP mutations (OMIM:180849)
- MED16 (mediator complex subunit 16): Guillouet-Gordon syndrome (OMIM:621220, 1/19)
- CAMK2A (calcium/calmodulin dependent protein kinase II alpha): intellectual developmental disorder, autosomal dominant 53 (OMIM:617798, 1/14)
- FRMPD4 (FERM and PDZ domain containing 4): intellectual developmental disorder, X-linked 104 (OMIM:300983, 1/8)
- POLA1 (DNA polymerase alpha 1, catalytic subunit): X-linked reticulate pigmentary disorder (OMIM:301220, 2/2)
- TRIO (trio Rho guanine nucleotide exchange factor): intellectual developmental disorder, autosomal dominant 44, with microcephaly (OMIM:617061, 1/14)
- MKRN3 (makorin ring finger protein 3): Prader-Willi syndrome (OMIM:176270, occasional)
- SNORD115-1 (small nucleolar RNA, C/D box 115-1): Prader-Willi syndrome (OMIM:176270, occasional)
- MAGEL2 (MAGE family member L2): Prader-Willi syndrome (OMIM:176270, occasional)
- NPAP1 (nuclear pore associated protein 1): Prader-Willi syndrome (OMIM:176270, occasional)
- BORCS8 (BLOC-1 related complex subunit 8): neurodegeneration, infantile-onset, with optic atrophy and brain abnormalities (OMIM:620987, 1/5)
- OGT (O-linked N-acetylglucosamine (GlcNAc) transferase): intellectual developmental disorder, X-linked 106 (OMIM:300997, 1/3)
- PIGA (phosphatidylinositol glycan anchor biosynthesis class A): multiple congenital anomalies-hypotonia-seizures syndrome 2 (OMIM:300868, 1/1)
- MED27 (mediator complex subunit 27): neurodevelopmental disorder with spasticity, cataracts, and cerebellar hypoplasia (OMIM:619286, 2/14)
- FLNA (filamin A): FG Syndrome 2 (OMIM:300321)
- MKRN3-AS1 (MKRN3 antisense RNA 1): Prader-Willi syndrome (OMIM:176270, occasional)
- CAMTA1 (calmodulin binding transcription activator 1): cerebellar dysfunction with variable cognitive and behavioral abnormalities (OMIM:614756, 1/3)
- HERC2 (HECT and RLD domain containing E3 ubiquitin protein ligase 2): Prader-Willi syndrome (OMIM:176270, occasional)
- UBAP2L (ubiquitin associated protein 2 like): neurodevelopmental disorder with impaired language, behavioral abnormalities, and dysmorphic facies (OMIM:620494, 2/2)
- FBXO11 (F-box protein 11): intellectual developmental disorder with dysmorphic facies and behavioral abnormalities (OMIM:618089, 1/20)

Phenotype: Frontal upsweep of hair
Upward and/or sideward growth of anterior hair.
Identifier: HP:0002236
Synonyms: Cowlick; Frontal Cowlick; Upswept frontal hair
Parent terms: is a Abnormal hair whorl
